GOLGA7B (Homo sapiens): relations recorded in curated interaction databases

GOLGA7B interacts with CLDND1 (BioGRID) [PMID 33961781]; FADD (IntAct/BioGRID) [PMID 30561431]; FGFR1 (IntAct/BioGRID) [PMID 26186194, 28514442, 33961781]; HGS (IntAct/BioGRID) [PMID 32296183]; SPRR3 (BioGRID) [PMID 33961781]; SUN2 (IntAct/BioGRID) [PMID 26186194, 28514442, 33961781]; ZDHHC15 (IntAct/BioGRID) [PMID 32296183]; ZDHHC5 (IntAct/BioGRID) [PMID 26186194, 28514442, 31402609, 33961781]; ZNF564 (IntAct/BioGRID) [PMID 32296183].